Organism: Arabidopsis thaliana
Source: Gene Ontology annotations
Aspect: biological process
Evidence codes: IMP mutant phenotype

Genes annotated directly (3):
- AT1G64680 (beta-carotene isomerase D27): involved in, IMP PMID:36308414
- PMI1 (plastid movement impaired1): involved in, IMP PMID:25154696
- UGT71C5 (UDP-glucosyl transferase 71C5): acts upstream of or within, IMP PMID:25713337

GO term: abscisic acid homeostasis
Any process involved in the maintenance of an internal steady state of abscisic acid within an organism or cell.
Identifier: GO:1902265
Parent terms: is a lipid homeostasis
